TFIIH TRANSCRIPTION FACTOR COMPLEX
Homo sapiens, Enrichr library CM4AI U2OS Protein Localization Assemblies

Set type: subunits of a protein complex or assembly
Resource: https://cm4ai.org/

Genes (15):
- ANKRD11 (ankyrin repeat domain 11)
- CDC7 (cell division cycle 7)
- CDCA7L (cell division cycle associated 7 like)
- CSNK2A2 (casein kinase 2 alpha 2)
- DBF4 (DBF4-CDC7 kinase regulatory subunit)
- EAF1 (ELL associated factor 1)
- ELL2 (elongation factor for RNA polymerase II 2)
- ERCC3 (ERCC excision repair 3, TFIIH core complex helicase subunit)
- GTF2H1 (general transcription factor IIH subunit 1)
- GTF2H3 (general transcription factor IIH subunit 3)
- HDGFL2 (HDGF like 2)
- HIRIP3 (HIRA interacting protein 3)
- IWS1 (interacts with SUPT6H, CTD assembly factor 1)
- MNAT1 (MNAT1 component of CDK activating kinase)
- SUPT16H (SPT16 homolog, facilitates chromatin remodeling subunit)
